Transcription factor: sptf-1 (Specificity protein transcription factor 1)
Species: Caenorhabditis elegans
Database: TFLink, small- and large-scale evidence

Targets (23):
- atad-3 (ATPase family AAA domain-containing protein 3)
- atx-2 (Ataxin-2 homolog;Sm domain-containing protein)
- cdc-48.1 (Transitional endoplasmic reticulum ATPase homolog 1)
- chst-1 (Carbohydrate sulfotransferase chst-1)
- eif-3.C (Eukaryotic translation initiation factor 3 subunit C)
- hach-1 (3-hydroxyisobutyryl-CoA hydrolase, mitochondrial)
- idhg-1 (Isocitrate dehydrogenase)
- lev-9 (Protein lev-9)
- mlcd-1 (Malonyl-CoA decarboxylase, mitochondrial)
- mom-1 (Protein-serine O-palmitoleoyltransferase porcupine)
- mrps-28 (Mitochondrial Ribosomal Protein, Small)
- nmad-1 (DNA N6-methyl adenine demethylase)
- nrde-2 (Nuclear exosome regulator NRDE2)
- plrg-1 (Pleiotropic regulator 1)
- rnf-121 (E3 ubiquitin ligase rnf-121)
- rpl-15 (Large ribosomal subunit protein eL15)
- rpl-35 (Large ribosomal subunit protein uL29)
- sec-15 (Exocyst complex component 6)
- spcs-3 (Signal peptidase complex subunit 3)
- spe-48 (UBA domain-containing protein)
- sre-23 (Serpentine Receptor, class E (Epsilon))
- tasp-1 (TASPase homolog)
- wrt-3 (Warthog protein 3)
